# renal tubule development

Organism: Bos taurus
Source: Gene Ontology annotations
Aspect: biological process
Evidence codes: IEA electronic annotation

The progression of the renal tubule over time from its formation to the mature form. A renal tubule is a tube that filters, re-absorbs and secretes substances to rid an organism of waste and to play a role in fluid homeostasis.

Genes annotated directly (1):
- PRICKLE1 (prickle planar cell polarity protein 1): involved in, IEA

Further genes annotated to more specific terms (35):
LGR4 POU3F3 WNK4 HS3ST3B1 MTSS1 BMP4 NOTCH1 NOG DLL1 KLHL3 PAX2 HES1 TCF21 GREM1 WT1 UMOD MEF2C PKD1 HEYL FGF1 IRX2 HS3ST3A1 OSR1 FGF2 GATA3
SIX1 HOXA11 CITED1 JAG1 TMEM59L CALB1 NOTCH2 IRX1 IRX3 PKD2

Identifier: GO:0061326
Parent terms: is a tube development; is a epithelium development; part of renal system development
Child terms with annotated genes: renal tubule morphogenesis (27); nephron tubule development (34)
